gga-miR-218-5p
Gallus gallus, miRDB v6.0

Method: targets predicted by MirTarget, scored from 50 to 100; a score above 80 is most likely real

Predicted targets, score 80 to 90 (153):
SLC18B1, CPNE8, ARRDC1, SDC2, GRM1, GLIS3, IL34, PHAF1, THOC2, PTPRM, RNF144B, LOC421690, GALNT11, USP34, EGFR, TTBK2, ZNF800, INSIG1, RFTN2, C6orf62, HERPUD2, TRAF5, B3GAT1, LMO7, ADGRB3,
PREX1, EXD2, RAB30, FLRT2, KCNQ5, DNAJC13, ST8SIA5, SCAF11, CHCHD2, LIMD1, PSTPIP1, NAPEPLD, TRPC3, ABHD12, SLC12A2, ZDHHC15, RPS6KA3, GRSF1, SERINC5, TXNRD2, MAGI2, PRDM11, VAT1, PAIP2B, PIK3C2A,
PLPPR4, FAM129A, SLC6A17, SOCS3, IMPAD1, CD226, MLK4, RUFY2, ACSL1, ZDHHC2, INSYN2A, EDN3, CTBS, TTC9, HS6ST3, GFOD1, ANKFY1, SNX4, TANC2, SH3KBP1, CDX2, SAMD9L, LRRC1, LGALSL, MITF,
MYO5A, STXBP1, KCNB2, USP31, C7orf62, FOXN2, LRRN1, SHANK2, MYO1C, INPP4B, IKZF1, ITPRIP, TMEM169, HPS4, SERTAD2, CABLES1, TP53I11, PEDS1, ASAH1, CABLES2, PRKG1, KDM6A, TNR, CDH10, RAB1B,
MAF, MFSD4A, DAAM1, PTPRA, PDE8B, RAD51, RALY, LOC101747554, HS3ST2, TTYH3, ATXN10, LGR4, JADE2, FAM20B, BICD1, GSKIP, RAB8B, ANKRD50, UBR3, MB21D2, TIPRL, PPP4R2, RNF219, DOK6, TFAP2E,
BCO2, AGAP1, ZBTB34, GET4, TTC39C, DCBLD2, BCL2L13, PGM3, PURG, KIAA1549L, NRXN1, BCL9, WDR47, KCNS3, MBNL2, LOC107055396, GATA3, SKI, ABRAXAS2, ADAMTS19, ROBO2, TOB1, SLC27A1, ELFN2, SYT13,
PCMTD2, SYS1, JMY

Predicted targets, score 90 to 100 (116):
ALDH5A1 ANKRD40 ANO3 ARL8B ARNT ASIC1 B3GAT1L BBX BCAT1 BRD3 BRINP3 C2H6orf52 C3orf70 CA2 CADM2 CARMIL1 CCDC177 CDC42SE2 CDH8 CERT1 CHST8 CLIP4 COL19A1 COPS7B CREB1
CTTNBP2NL DCUN1D1 DNAL1 EBF2 EIF5A2 ELOVL5 FAM126A FAM3C FEM1B FRMD6 GDE1 GLCE GNB1 GPAM GUCY1A2 HAPLN1 HIVEP1 HOOK1 INTS6 KCND2 KCNH6 KCNMA1 KCTD9 KIF21B KLHL11
KLHL29 L3MBTL3 LMO3 MARCHF4 MAST4 MIER3 MPZL3 NAV3 NFATC3 NMT2 NOX4 NPAS2 ODF2 ONECUT2 PAX5 PCSK2 PDE7A PEX5L PHC3 PKP4 PPP1R36 PPP2R2A PRKX PSD2 PUM2
RABEP1 RASSF2 RCOR1 RDH14 RELN RGS20 RHOBTB1 RNF103 RNF139 RNF38 RRP1B SEC14L1 SEC61A1 SERINC3 SERTAD4 SFMBT1 SHC4 SHISA6 SLC16A7 SLC2A13 SLC38A10 SLC6A1 SLCO1B1 SLCO5A1 TBC1D8B
THSD7A TNC TOX3 TRHDE TRIM67 UBE2H UHRF1BP1L USP6 VPS37A XKR6 ZC4H2 ZEB2 ZFX ZFYVE28A ZMIZ1 ZRSR2

Transcript models since retired from RefSeq, score 80 or more (175):
XM_015279488, XM_015298618, XM_015278958, XM_015286890, XM_015286977, XM_413733, XM_015280480, XM_015284939, XM_015298564, XM_015279996, XM_004940831, XM_015286883, XM_004936566, XM_015275740, XM_004949600, XM_015299973, XM_015297001, XM_015284135, XM_015291651, XM_015293739, XM_015293371, XM_015281459, XM_015277237, XM_015292761, XM_015280597,
XM_015285640, XM_004940506, XM_418870, XM_015277684, XM_015285073, XM_015298613, XM_015275744, XM_015295745, XM_015284942, XM_015288711, XM_004940510, XM_015281895, XM_015290307, XM_015289409, XM_015282276, XM_004943933, XM_015284134, XM_015280040, XM_015275979, XM_015275746, XM_004938345, XM_015281234, XM_015287320, XM_015297371, XM_422970,
XM_015286040, XM_004941408, XM_015284806, XM_015286039, XM_015286017, XM_417890, XM_015293289, XM_015286976, XM_004949251, XM_015282271, XM_015283951, XM_015300418, XM_004938330, XM_015286888, XM_015284758, XM_015279340, XM_015277097, XM_015277635, XM_420402, XM_015286630, XM_015286885, XM_015289373, XM_004946741, XM_015282543, XM_015284937,
XM_015283950, XM_015283863, XM_425704, XM_419477, XM_004935199, XM_015297204, XM_015277634, XM_015286887, XM_015289372, XM_015284454, XM_004940501, XM_015293418, XM_015292212, XM_015282541, XM_015289408, XM_015282277, XM_015280708, XM_004945639, XM_015288288, XM_015282429, XM_420030, XM_015279994, XM_015285552, XM_015286882, XM_015282274,
XM_004940502, XM_004936518, XM_015284132, XM_015285306, XM_015283710, XM_015284938, XM_004938282, XM_015286180, XM_015289410, XM_004938639, XM_015293337, XM_015278073, XM_015285053, XM_015275880, XM_015298535, XM_416410, XM_015284941, XM_015298548, XM_015282273, XM_015284133, XM_015275439, XM_004937965, XM_015298594, XM_004934707, XM_426211,
XM_015282270, XM_015298603, XM_015286513, XM_015275975, XM_015298183, XM_015282275, XM_015288338, XM_004940500, XM_015298560, XM_015292971, XM_015293177, XM_015284136, XM_015288186, XM_015298528, XM_015298628, XM_004935200, XM_015275741, XM_004940450, XM_015292023, XM_015278625, XM_015282141, XM_015298573, XM_004940505, XM_015284841, XM_015277636,
XM_419098, XM_015285055, XM_015275747, XM_015288343, XM_015288290, XM_015294798, XM_015298532, XM_015279990, XM_015292210, XM_015285054, XM_015296472, XM_015298609, XM_015292214, XM_015291093, XM_015292209, XM_015284940, XM_015288333, XM_015293738, XM_015286886, XM_015295744, XM_015288712, XM_015298556, XM_015275742, XM_015276456, XM_015278708
